A-type (transient outward) potassium channel activity
Danio rerio, Gene Ontology annotations

Enables the transmembrane transfer of a potassium ion by an outwardly-rectifying voltage-gated channel that produces a transient outward current upon a step change in membrane potential.

Identifier: GO:0005250
Parent terms: is a outward rectifier potassium channel activity
Aspect: molecular function
Evidence codes: IBA biological aspect of ancestor; IEA electronic annotation

Genes annotated directly (3):
- kcnd1 (potassium voltage-gated channel subfamily D member 1): enables, IBA; IEA
- kcnd2 (potassium voltage-gated channel subfamily D member 2): enables, IBA; IEA
- kcnd3 (potassium voltage-gated channel subfamily D member 3): enables, IBA; IEA
